transferase activity, transferring alkyl or aryl (other than methyl) groups
Candida parapsilosis CDC317, Gene Ontology annotations

Catalysis of the transfer of an alkyl or aryl (but not methyl) group from one compound (donor) to another (acceptor).

Identifier: GO:0016765
Synonyms: transferase activity, transferring alkyl or aryl groups, other than methyl groups
Parent terms: is a transferase activity
Child terms with annotated genes: cysteine synthase activity (1); glutathione transferase activity (2); prenyltransferase activity (10); riboflavin synthase activity (1); 2-(3-amino-3-carboxypropyl)histidine synthase activity (2)
Aspect: molecular function
Evidence codes: IEA electronic annotation

Genes annotated directly: enables, IEA (9):
- ARO1 (Aro1p)
- MET15 (bifunctional cysteine synthase/O-acetylhomoserine aminocarboxypropyltransferase)
- ERG9 (bifunctional farnesyl-diphosphate farnesyltransferase/squalene synthase)
- ERG20 (bifunctional (2E,6E)-farnesyl diphosphate synthase/dimethylallyltranstransferase)
- CPAR2_200190 (4-hydroxybenzoate octaprenyltransferase)
- CPAR2_101570 (protoheme IX farnesyltransferase)
- RER2 (ditrans,polycis-polyprenyl diphosphate synthase)
- SRT1 (ditrans,polycis-polyprenyl diphosphate synthase)
- CPAR2_405540 (ditrans,polycis-polyprenyl diphosphate synthase)

Further genes annotated to more specific terms (12):
- BET2 (Rab geranylgeranyltransferase)
- BET4 (Rab geranylgeranyltransferase)
- CDC43 (protein geranylgeranyltransferase type I subunit)
- CPAR2_209950 (2-(3-amino-3-carboxypropyl)histidine synthase)
- CPAR2_300800 (uncharacterized protein)
- CPAR2_402430 (uncharacterized protein)
- CPAR2_803770 (trans-hexaprenyltranstransferase)
- GTT13 (Gtt13p)
- RAM1 (protein farnesyltransferase)
- RAM2 (bifunctional protein farnesyltransferase/protein geranylgeranyltransferase)
- RIB4 (lumazine synthase)
- URE2 (Ure2p)
